# GOBP_REGULATION_OF_SMALL_GTPASE_MEDIATED_SIGNAL_TRANSDUCTION

Organism: Homo sapiens
Source: MSigDB 2026.2.Hs, GO biological process

regulation of small GTPase mediated signal transduction

Members (309):
ARHGAP12, AUTS2, ARHGAP31, DOK7, KCTD10, RHOF, VAV3, FGD1, CHN1, EPS8, PPP1CC, PSD2, KRAS, SEMA4D, ABR, RIPOR2, RASAL1, EPS8L1, SRGAP3, MCF2L, ARHGAP18, MYO9A, LZTR1, ARHGAP9, DOCK8,
CYRIB, FGD4, ARHGEF11, ARHGAP45, ARHGAP24, ITGA3, CGNL1, SNTA1, CYTH3, FGD2, MIR223, FBXO8, CDC42SE1, ARHGAP29, PREX1, DEF6, DAB2IP, TRIO, WHR1, CYTH4, CRKL, TGFB2, MAPRE2, RALGAPA2, SWAP70,
ARHGEF1, GIT1, GPR55, SQSTM1, MYOC, NGF, FNTA, ARHGAP32, VAV2, GIT2, MYO9B, EPHB2, TIAM2, ARHGEF3, LPAR1, SIPA1L3, ABL1, KALRN, RALGAPB, ARHGAP1, RHOU, ARHGAP15, MAP4K4, PSD3, MIR21,
ARHGAP23, OBSCN, PIK3CG, RASGRP1, CYTH2, ARHGEF25, SYNGAP1, ARHGEF19, SRGAP2, ARHGEF40, EPO, SPRY4, CRK, ABRA, PICALM, ARHGAP39, SPATA13, SH3BP1, RALGAPA1, RASA4B, TNS3, IQSEC3, RELN, PSD, MMD2,
KBTBD7, NTRK1, ARHGEF17, ARHGAP21, SOS1, IQSEC1, TSC2, ADCYAP1R1, ARHGDIB, SYDE1, RACGAP1, PREX2, RIT2, ARFGAP1, ERBB2, PPP1CB, RASA2, ADGRG1, MIR29B1, RAC1, APOE, DOCK2, STARD13, RALBP1, CCL19,
DOCK6, WNT4, RASGRF1, DOCK11, GBF1, VAV1, FLCN, RAP1GAP2, ARHGAP17, TAGAP, ARHGDIA, STMN3, BCR, CCR7, CCDC125, ARHGAP44, PKP4, ARRB1, PPP2CB, AKAP13, FAM13A, ABL2, PLEKHG1, HEG1, PRAG1,
MRAS, ARHGAP26, MAPKAP1, SLIT2, NOTCH1, ROBO1, SYNPO2, GPR4, NGEF, RAF1, SIPA1L2, LARGE1, MCF2, RASGRF2, CSNK1E, GMIP, DENND1A, WNT5A, OPHN1, CTBP1, DENND4C, RABL3, SGSM3, ARHGAP22, RASIP1,
RASAL3, FBP1, ARHGAP27, DENND4B, ITSN1, ECT2, GARNL3, GABARAP, ARHGAP25, PLEKHG4, ARF6, FOXM1, RASGEF1A, ARHGEF10, CSNK1A1, SRC, APOC3, OGT, ARFGEF1, FXR1, RIPOR1, ARHGAP30, GNA13, ARHGAP11A, DENND3,
LAMA1, ARHGAP8, ARFGEF2, RALGPS1, NOTCH2, APOA1, SCAI, ARHGAP20, CDC42SE2, RASA3, ARHGEF9, ARHGEF12, ABCA1, MADD, STARD8, ARHGEF10L, KANK2, CHN2, ARHGAP28, CYTH1, RAP1GAP, NRP1, COL3A1, EPS8L2, PSD4,
SIPA1, ARHGAP35, PLEKHG6, CD2AP, FGD5, ARHGAP40, IGF1, CXCL13, NET1, F11R, SHOC2, TIAM1, RDX, DAG1, RHOD, TNFAIP1, ARHGAP19, NRAS, MUSK, KBTBD6, DLC1, ITGAV, WNK1, SPRY1, ARAP1,
STAMBP, RASA4, KIF14, ARHGAP6, SYNPO2L, FGD3, SIPA1L1, MFN2, ARHGEF18, PPP1CA, DOCK3, EPS8L3, HRAS, ARHGEF15, RALGPS2, RTN4R, ARHGAP11B, FAM13B, DENND4A, ARHGAP5, PIK3CB, CHORDC1, ALS2, RTN4, ARHGAP4,
ARFGEF3, FERMT2, FGF10, ARHGEF16, F2RL1, CDKL5, TAX1BP3, IQSEC2, TEK, ARHGEF2, DOCK9, PLEKHG3, ARHGEF4, PLEKHG4B, CADM4, KANK1, DOCK10, PLEKHG5, SYDE2, NUP62, PLXNB1, LRP4, GRB2, CUL3, ARHGEF28,
ARHGEF5, DNMBP, TGM2, SPRY3, F2R, ARHGAP10, KCTD13, DOCK7, SPRY2

Exact source: GO:0051056
